immunoglobulin production
Mus musculus, miEAA, miRPathDB GO Biological process mature

microRNAs (7):
mmu-miR-148a-3p mmu-miR-152-3p mmu-miR-1960 mmu-miR-3078-5p mmu-miR-378a-3p mmu-miR-509-5p mmu-miR-148b-3p
